Organism: Homo sapiens
Source: Enrichr library Elsevier Pathway Collection
Set type: genes taking part in a curated pathway
Resource: http://www.transgene.ru/disease-pathways/

Genes (26):
- MYBPC3 (myosin binding protein C3)
- VCL (vinculin)
- MYH6 (myosin heavy chain 6)
- ACTN2 (actinin alpha 2)
- ACTC1 (actin alpha cardiac muscle 1)
- CMD1F
- MYL2 (myosin light chain 2)
- MYH7 (myosin heavy chain 7)
- SGCG (sarcoglycan gamma)
- SGCB (sarcoglycan beta)
- LAMA4 (laminin subunit alpha 4)
- TNNI3 (troponin I3, cardiac type)
- TNNC1 (troponin C1, slow skeletal and cardiac type)
- ACTG1 (actin gamma 1)
- SGCD (sarcoglycan delta)
- TPM1 (tropomyosin 1)
- DAG1 (dystroglycan 1)
- LAMA2 (laminin subunit alpha 2)
- TCAP (titin-cap)
- TTN (titin)
- TNNT2 (troponin T2, cardiac type)
- SGCA (sarcoglycan alpha)
- MYL3 (myosin light chain 3)
- ANKRD1 (ankyrin repeat domain 1)
- DMD (dystrophin)
- CSRP3 (cysteine and glycine rich protein 3)

Gene list: Sarcomere in Cardiomyocyte in Dilated Cardiomyopathy
